Compounds and their targets, Probes & Drugs
Organism: Homo sapiens
Each line gives the genes, then the name.

SLC5A1 (cellular pActivity 8.66); SLC5A2 (cellular pActivity 8.57) -> LX2761
SLC5A1 (inhibitor; biochemical pActivity 5.07; cellular pActivity 5.07); SLC5A2 (inhibitor; biochemical pActivity 8.54; cellular pActivity 8.54; drug target) -> TOFOGLIFLOZIN
SLC5A1 (inhibitor; biochemical pActivity 5.1; cellular pActivity 4.89); SLC5A2 (inhibitor; biochemical pActivity 6.8; cellular pActivity 6.7; drug target) -> SERGLIFLOZIN ETABONATE
SLC5A1 (inhibitor; biochemical pActivity 5.1; cellular pActivity 5.49); SLC18A2 (biochemical pActivity 4.8); SLC5A2 (inhibitor; biochemical pActivity 8.5; cellular pActivity 8.51; drug target) -> EMPAGLIFLOZIN
SLC5A1 (inhibitor; biochemical pActivity 5.25; cellular pActivity 5.25); SLC5A2 (inhibitor; biochemical pActivity 8.64; cellular pActivity 8.67; drug target) -> BEXAGLIFLOZIN
SLC5A1 (inhibitor; biochemical pActivity 5.3); SLC5A2 (inhibitor; biochemical pActivity 7.9) -> Remogliflozin
SLC5A1 (inhibitor; biochemical pActivity 5.71; cellular pActivity 6.06); SLC5A2 (inhibitor; biochemical pActivity 9.06; cellular pActivity 8.84; drug target) -> ERTUGLIFLOZIN
SLC5A1 (inhibitor; biochemical pActivity 6.26; cellular pActivity 6.45); SLC5A2 (inhibitor; biochemical pActivity 9.1; cellular pActivity 9.34) -> enavogliflozin
SLC5A1 (inhibitor; biochemical pActivity 7.44; cellular pActivity 7.45; drug target); SLC5A2 (inhibitor; biochemical pActivity 8.74; cellular pActivity 8.78) -> SOTAGLIFLOZIN
SLC5A1 (inhibitor; biochemical pActivity 7.57; cellular pActivity 7.57) -> mizagliflozin
SLC5A2 (biochemical pActivity 5.94; cellular pActivity 6.43); SLC5A1 (biochemical pActivity 7.66; cellular pActivity 7.96) -> CHEMBL2323695
SLC5A2 (biochemical pActivity 8.66); SLC5A1 (biochemical pActivity 8.05) -> PD129153
SLC5A2 (biochemical pActivity 8.82); SLC5A1 (biochemical pActivity 7.72) -> PD129151
SLC5A2 (biochemical pActivity 8.96); SLC5A1 (biochemical pActivity 5.98) -> DAPAGLIFLOZIN
SLC5A2 (biochemical pActivity 9.17) -> Tianagliflozin
SLC5A2 (cellular pActivity 4.4); SLC5A1 (cellular pActivity 4.36) -> ALSTIPHYLLANINE E
SLC5A2 (cellular pActivity 4.4); SLC5A1 (cellular pActivity 4.41) -> ALSTIPHYLLANINE F
SLC5A2 (cellular pActivity 4.46) -> WAY-298463-A
SLC5A2 (cellular pActivity 4.46); SLC5A1 (cellular pActivity 4.3) -> PD184240
SLC5A2 (cellular pActivity 4.51) -> PD226006
SLC5A2 (cellular pActivity 4.72) -> SW016789
SLC5A2 (cellular pActivity 4.85); SLC5A1 (cellular pActivity 7.43) -> CHEMBL2159094
SLC5A2 (cellular pActivity 5.7); SLC5A1 (cellular pActivity 5.3) -> ALSTIPHYLLANINE D
SLC5A2 (inhibitor; biochemical pActivity 8.6) -> Janagliflozin
SLC5A2 (inhibitor; biochemical pActivity 9.3); SLC5A1 (inhibitor; biochemical pActivity 7.66; drug target) -> Licogliflozin
SLC5A2 (inhibitor; cellular pActivity 8.05; drug target) -> YM-543 FREE ACID
SLC5A2 (inhibitor; drug target) -> IPRAGLIFLOZIN L-PROLINE
SLC5A2 (inhibitor; drug target) -> VELAGLIFLOZIN L-PROLINE
SLC5A5 (cellular pActivity 6.12) -> Tetrafluoroborate
SLC5A5 (cellular pActivity 7.0) -> SODIUM PERCHLORATE
SLC5A5 (inhibitor) -> POTASSIUM PERCHLORATE
SLC5A5 (substrate) -> IODINE
SLC5A7 (biochemical pActivity 4.4) -> Quinuclidine
SLC5A7 (cellular pActivity 6.57) -> VU6001221
SLC5A7 (inhibitor; cellular pActivity 6.9) -> ML352
SLC6A1 (biochemical pActivity 5.6; cellular pActivity 4.13); TSHR (biochemical pActivity 6.9) -> (+)-β-Homoproline
SLC6A1 (cellular pActivity 7.83) -> CHEMBL1641613
SLC6A1 (inhibitor); SLC6A12 (inhibitor) -> (R/S) EF-1500
SLC6A1 (inhibitor); SLC6A12 (inhibitor) -> (S)-EF-1520
SLC6A1 (inhibitor); SLC6A12 (inhibitor) -> (R)-EF-1520
